# regulation of mitotic cell cycle DNA replication

Organism: Mus musculus
Source: Gene Ontology annotations
Aspect: biological process
Evidence codes: IMP mutant phenotype

Any process that modulates the frequency, rate or extent of mitotic cell cycle DNA replication.

Genes annotated directly (1):
- Zmpste24 (zinc metallopeptidase, STE24): acts upstream of or within, IMP PMID:15980864

Further genes annotated to more specific terms (2):
Fgfr1, Gmnn

Identifier: GO:1903463
Synonyms: regulation of DNA replication involved in S phase involved in mitotic cell cycle; regulation of DNA replication involved in S-phase involved in mitotic cell cycle; regulation of mitotic nuclear cell cycle DNA replication
Parent terms: is a regulation of mitotic cell cycle; is a regulation of nuclear cell cycle DNA replication
Regulates: regulates mitotic DNA replication
Child terms with annotated genes: negative regulation of mitotic cell cycle DNA replication (1); positive regulation of mitotic cell cycle DNA replication (1); regulation of mitotic DNA replication initiation (1)
